Absent Maxilla MP:0004539
Mus musculus, Enrichr library MGI Mammalian Phenotype Level 4 2024

Set type: genes associated with a phenotype
Resource: http://www.informatics.jax.org/

Genes (9):
Tfap2a, Dkk1, Mks1, Pgap1, Psph, Eya1, Ctnnb1, Otx2, Ctnnbip1
